GO term: NAD+ metabolic process
Species: Rattus norvegicus
Database: Gene Ontology annotations
Description: The chemical reactions and pathways involving nicotinamide adenine dinucleotide (NAD+), a coenzyme that interconverts with its reduced form, NADH, in many redox and catabolic reactions.
Identifier: GO:0019674
Synonyms: NAD (oxidized) metabolic process; NAD (oxidized) metabolism; NAD metabolic process; NAD metabolism; nicotinamide adenine dinucleotide metabolic process; nicotinamide adenine dinucleotide metabolism
Parent terms: is a purine nucleotide metabolic process; is a nicotinamide nucleotide metabolic process
Child terms with annotated genes: glycerol-3-phosphate shuttle (2); NADP+ biosynthetic process (5); NAD+ biosynthetic process (20); NAD+ catabolic process (7); malate-aspartate shuttle (10)
Aspect: biological process
Evidence codes: IBA biological aspect of ancestor; IDA direct assay; IEA electronic annotation; ISO sequence orthology; ISS sequence or structural similarity

Genes annotated directly (12):
- Gpd1l (glycerol-3-phosphate dehydrogenase 1 like): acts upstream of or within, ISO | involved in, ISO
- Kmo (kynurenine 3-monooxygenase): involved in, IDA PMID:1332540; IEA; ISO
- Ldha (lactate dehydrogenase A): involved in, IDA PMID:17447164; IEA
- Ldhal6b (lactate dehydrogenase A-like 6B): involved in, IEA
- Ldhb (lactate dehydrogenase B): involved in, IDA PMID:17447164; IEA
- Ldhc (lactate dehydrogenase C): involved in, IEA
- Mdh1 (malate dehydrogenase 1): involved in, IDA PMID:17447164; IEA; ISO
- Me1 (malic enzyme 1): involved in, ISO
- Nadk (NAD kinase): involved in, IEA
- Nadk2 (NAD kinase 2, mitochondrial): involved in, IEA; ISS; IBA; ISO
- Pc (pyruvate carboxylase): involved in, ISO
- Vcp (valosin-containing protein): involved in, IEA; ISO

Further genes annotated to more specific terms (39):
Aox1, Slc25a13, Parp14, Ido1, Art2b, Slc25a51l1, Slc25a22, Ido2, Kynu, Slc25a18, Nmrk1, Mdh2, Gpd1, Sarm1, Nmnat2, Aspdh, Nampt, G6pd, Nmrk2, Nmnat1, Nudt12, Slc1a3, Naprt, Nmnat3, Slc25a11,
Pnp, Got1, Got2, Slc25a52, Nadsyn1, Afmid, Haao, Idh2, Qprt, Gpd2, Nudt17, Slc25a12, Nnmt, Slc25a51
